Signaling by BRAF and RAF fusions
Homo sapiens, miEAA, miRPathDB Reactome mature

microRNAs (31):
hsa-let-7a-5p, hsa-miR-1243, hsa-miR-1268a, hsa-miR-1268b, hsa-miR-139-5p, hsa-miR-140-5p, hsa-miR-143-3p, hsa-miR-148a-3p, hsa-miR-181a-5p, hsa-miR-19a-3p, hsa-miR-19b-3p, hsa-miR-200b-3p, hsa-miR-200c-3p, hsa-miR-208a-3p, hsa-miR-208b-3p, hsa-miR-214-3p, hsa-miR-224-5p, hsa-miR-2681-5p, hsa-miR-30a-3p, hsa-miR-34a-5p, hsa-miR-3654, hsa-miR-378a-3p, hsa-miR-429, hsa-miR-4640-3p, hsa-miR-4662a-3p,
hsa-miR-4700-3p, hsa-miR-494-3p, hsa-miR-550a-3p, hsa-miR-585-3p, hsa-miR-6859-3p, hsa-miR-7973
